GO term: glucose mediated signaling pathway
Species: Xenopus laevis
Database: Gene Ontology annotations
Description: The process in which a change in the level of mono- and disaccharide glucose trigger the expression of genes controlling metabolic and developmental processes.
Identifier: GO:0010255
Synonyms: glucose mediated signalling
Parent terms: is a hexose mediated signaling; part of cellular response to glucose stimulus
Aspect: biological process
Evidence codes: IEA electronic annotation

Genes annotated directly (1):
- usf1.S (upstream transcription factor 1 S homeolog): acts upstream of or within, IEA
